# cyclin K-CDK13 complex (GO:0002945)

Organism: Mus musculus
Source: miEAA, GO Annotations indirect mature

microRNAs (17):
- mmu-miR-466n-5p
- mmu-miR-466i-5p
- mmu-miR-30e-5p
- mmu-miR-30a-5p
- mmu-miR-129-5p
- mmu-miR-466d-5p
- mmu-miR-466l-5p
- mmu-miR-149-5p
- mmu-miR-669n
- mmu-miR-30d-5p
- mmu-miR-592-5p
- mmu-miR-30c-5p
- mmu-miR-26a-5p
- mmu-miR-466k
- mmu-miR-9-5p
- mmu-miR-30b-5p
- mmu-miR-384-5p
